Organism: Nakaseomyces glabratus CBS 138
Source: Gene Ontology annotations
Aspect: biological process
Evidence codes: IEA electronic annotation

Genes annotated directly (3):
- TSA1 (thioredoxin peroxidase TSA1): acts upstream of or within, IEA
- CTA1 (catalase A): acts upstream of or within, IEA
- GPX2 (glutathione peroxidase GPX2): acts upstream of or within, IEA

GO term: cellular detoxification of hydrogen peroxide
Any process that reduces or removes the toxicity of hydrogen peroxide in a cell. These include transport of hydrogen peroxide away from sensitive areas and to compartments or complexes whose purpose is sequestration.
Identifier: GO:0061692
Parent terms: is a detoxification of hydrogen peroxide; is a cellular oxidant detoxification; part of cellular response to hydrogen peroxide
